# cytoskeletal motor activator activity

Organism: Drosophila melanogaster
Source: Gene Ontology annotations
Aspect: molecular function
Evidence codes: IMP mutant phenotype

Binds to and increases the activity of a motor protein.

Genes annotated directly (1):
- Strn-Mlck (Stretchin-Mlck): enables, IMP (has input sqh) PMID:30032991

Identifier: GO:0140660
Parent terms: is a cytoskeletal motor regulator activity; is a molecular function activator activity
